Set: 6-Ketoprostaglandin F1 alpha
Species: Homo sapiens
Database: Harmonizome dataset CTD Gene-Chemical Interactions
Link: http://ctdbase.org/detail.go?type=chem&acc=D015121
Set type: chemical
Association: gene-chemical associations by manual literature curation
Measurement: association by literature curation

Genes (9):
AGT ALOX15 AVP CALCA KNG1 NOS2 PTGIS PTGS2 TNF
